Organism: Mus musculus
Source: MSigDB 2026.2.Mm, GO molecular function

Members (9):
Inpp5j, Inpp5d, Inpp5a, Ocrl, Minpp1, Pten, Synj1, Synj2, Inpp5k

Gene set: GOMF_INOSITOL_TETRAKISPHOSPHATE_PHOSPHATASE_ACTIVITY
inositol tetrakisphosphate phosphatase activity
Exact source: GO:0052743
